Disease: immunodeficiency 72
Species: Homo sapiens
Database: Rat Genome Database disease ontology annotations
Description: A combined immunodeficiency characterized by onset in the first year of life of recurrent infections or systemic inflammation, increased susceptibility to bacterial and viral infections, development of atopy or allergies, hepatosplenomegaly, lymphoproliferation and variable immune cell abnormalities that has material basis in homozygous or compound heterozygous mutation in the NCKAP1L gene on chromosome 12q13.1-q13.2.
Identifier: DOID:0112015
Synonyms: IMD72; immunodeficiency 72 with autoinflammation; immunodeficiency 72 with autoinflammation and lymphoproliferation; NCKAP1L-RELATED CONDITION
Parent terms: is a autosomal recessive disease; is a combined immunodeficiency
Evidence codes: IAGP association of genotype and phenotype

Genes annotated directly (2):
- NCKAP1 (NCK associated protein 1): IAGP from ClinVar PMID:25741868
- NCKAP1L (NCK associated protein 1 like): IAGP from ClinVar; IAGP from OMIM; IAGP from ClinVar PMID:25741868; 1 more
